Organism: Xenopus tropicalis
Source: Alliance of Genome Resources disease annotations
Evidence codes: IEA electronic annotation

Associated genes (22):
- a2mb (alpha-2-macroglobulin B): marker via orthology, IEA based on A2m (Rno)
- ada (adenosine deaminase): implicated via orthology, IEA based on Ada (Rno)
- ada.2 (adenosine deaminase, gene 2): implicated via orthology, IEA based on Ada (Rno)
- aldob (aldolase, fructose-bisphosphate B): marker via orthology, IEA based on Aldob (Rno)
- becn1 (beclin 1, autophagy related): marker via orthology, IEA based on Becn1 (Rno)
- ccl14 (C-C motif chemokine ligand 14): marker via orthology, IEA based on CCL4L2 (Hsa)
- ccl4 (C-C motif chemokine ligand 4): marker via orthology, IEA based on CCL4L2 (Hsa)
- csf3 (colony stimulating factor 3): implicated via orthology, IEA based on CSF3 (Hsa)
- esr1 (estrogen receptor 1): implicated via orthology, IEA based on Esr1 (Rno)
- esr2 (estrogen receptor 2): implicated via orthology, IEA based on Esr2 (Rno)
- foxp1 (forkhead box P1): implicated via orthology, IEA based on FOXP1 (Hsa)
- gusb (glucuronidase beta): marker via orthology, IEA based on Gusb (Rno)
- il6 (interleukin 6): marker via orthology, IEA based on IL6 (Hsa), Il6 (Rno)
- LOC100485927 (toll-like receptor 2 type-2): implicated via orthology, IEA based on TLR2 (Hsa)
- LOC100490385 (glutathione S-transferase P 1): implicated via orthology, IEA based on GSTP1 (Hsa)
- LOC101730710 (glutathione S-transferase P 1): implicated via orthology, IEA based on GSTP1 (Hsa)
- nppa (natriuretic peptide A): implicated via orthology, IEA based on NPPA (Hsa)
- plat (plasminogen activator, tissue): implicated via orthology, IEA based on PLAT (Hsa)
- serpinf1 (serpin peptidase inhibitor, clade F (alpha-2 antiplasmin, pigment epithelium derived factor), member 1): marker via orthology, IEA based on SERPINF1 (Hsa)
- tlr2 (toll like receptor 2): implicated via orthology, IEA based on TLR2 (Hsa)
- tnf (tumor necrosis factor): marker via orthology, IEA based on TNF (Hsa), Tnf (Rno)
- xdh (xanthine dehydrogenase): marker via orthology, IEA based on Xdh (Rno)

Disease: peritonitis
A gastrointestinal system disease that involves inflammation of the peritoneum resulting from perforation of the gastrointestinal tract, which produces immediate chemical inflammation followed shortly by infection from intestinal organisms. Peritonitis can also result from appendicitis, diverticulitis, strangulating intestinal obstruction, pancreatitis, pelvic inflammatory disease, mesenteric ischemia, intraperitoneal blood, barium, or peritoneo-systemic shunts, drains, and dialysis catheters in the peritoneal cavity. The symptoms include abdominal pain and tenderness, fever, fluid in the abdomen, nausea, vomiting and low urine output.
Identifier: DOID:8283
Synonyms: acute generalized peritonitis; primary bacterial peritonitis; primary peritonitis; Retractile mesenteritis; sclerosing mesenteritis; secondary peritonitis
Parent terms: is a Intraabdominal Infections; is a Peritoneal Diseases
